microRNA set: energy homeostasis (GO:0097009)
Species: Homo sapiens
Database: miEAA, GO Annotations indirect mature

microRNAs (671):
hsa-let-7a-5p, hsa-let-7b-5p, hsa-let-7c-3p, hsa-let-7c-5p, hsa-let-7e-5p, hsa-miR-1-3p, hsa-miR-1-5p, hsa-miR-100-3p, hsa-miR-101-3p, hsa-miR-103a-3p, hsa-miR-106a-5p, hsa-miR-106b-3p, hsa-miR-106b-5p, hsa-miR-107, hsa-miR-10a-5p, hsa-miR-10b-5p, hsa-miR-1178-3p, hsa-miR-1178-5p, hsa-miR-1181, hsa-miR-1182, hsa-miR-1183, hsa-miR-1185-5p, hsa-miR-1193, hsa-miR-1206, hsa-miR-1224-5p,
hsa-miR-1226-5p, hsa-miR-1234-3p, hsa-miR-1237-3p, hsa-miR-124-3p, hsa-miR-124-5p, hsa-miR-1246, hsa-miR-1248, hsa-miR-1249-5p, hsa-miR-1250-3p, hsa-miR-1251-5p, hsa-miR-1252-5p, hsa-miR-1253, hsa-miR-125a-3p, hsa-miR-125a-5p, hsa-miR-125b-5p, hsa-miR-126-3p, hsa-miR-1260b, hsa-miR-1271-5p, hsa-miR-1273c, hsa-miR-1273h-3p, hsa-miR-1273h-5p, hsa-miR-1275, hsa-miR-1277-5p, hsa-miR-128-3p, hsa-miR-1288-5p,
hsa-miR-129-5p, hsa-miR-1294, hsa-miR-1296-3p, hsa-miR-1298-5p, hsa-miR-1304-5p, hsa-miR-1305, hsa-miR-130a-3p, hsa-miR-130b-3p, hsa-miR-130b-5p, hsa-miR-132-3p, hsa-miR-132-5p, hsa-miR-1322, hsa-miR-133b, hsa-miR-135a-5p, hsa-miR-135b-5p, hsa-miR-137-3p, hsa-miR-138-2-3p, hsa-miR-138-5p, hsa-miR-140-3p, hsa-miR-141-3p, hsa-miR-142-3p, hsa-miR-142-5p, hsa-miR-145-5p, hsa-miR-1470, hsa-miR-148a-3p,
hsa-miR-148b-3p, hsa-miR-149-3p, hsa-miR-150-5p, hsa-miR-151a-3p, hsa-miR-152-3p, hsa-miR-153-3p, hsa-miR-153-5p, hsa-miR-154-3p, hsa-miR-155-3p, hsa-miR-155-5p, hsa-miR-15a-3p, hsa-miR-15a-5p, hsa-miR-15b-5p, hsa-miR-16-1-3p, hsa-miR-16-2-3p, hsa-miR-16-5p, hsa-miR-17-5p, hsa-miR-181a-5p, hsa-miR-181b-5p, hsa-miR-181c-5p, hsa-miR-182-5p, hsa-miR-1827, hsa-miR-183-5p, hsa-miR-186-3p, hsa-miR-186-5p,
hsa-miR-18a-3p, hsa-miR-190a-3p, hsa-miR-1910-3p, hsa-miR-1911-3p, hsa-miR-1913, hsa-miR-1915-3p, hsa-miR-1915-5p, hsa-miR-192-5p, hsa-miR-193a-3p, hsa-miR-193b-3p, hsa-miR-194-3p, hsa-miR-195-3p, hsa-miR-195-5p, hsa-miR-196a-5p, hsa-miR-196b-3p, hsa-miR-1972, hsa-miR-199a-5p, hsa-miR-199b-5p, hsa-miR-19a-3p, hsa-miR-19a-5p, hsa-miR-19b-1-5p, hsa-miR-19b-2-5p, hsa-miR-19b-3p, hsa-miR-200a-3p, hsa-miR-200c-3p,
hsa-miR-204-5p, hsa-miR-205-3p, hsa-miR-2052, hsa-miR-206, hsa-miR-20a-3p, hsa-miR-20a-5p, hsa-miR-20b-5p, hsa-miR-21-3p, hsa-miR-21-5p, hsa-miR-210-3p, hsa-miR-2115-3p, hsa-miR-214-3p, hsa-miR-215-3p, hsa-miR-215-5p, hsa-miR-216a-3p, hsa-miR-216a-5p, hsa-miR-217-5p, hsa-miR-218-5p, hsa-miR-219b-3p, hsa-miR-22-3p, hsa-miR-221-3p, hsa-miR-222-3p, hsa-miR-223-3p, hsa-miR-2392, hsa-miR-23a-3p,
hsa-miR-23b-3p, hsa-miR-24-3p, hsa-miR-2467-3p, hsa-miR-25-3p, hsa-miR-2682-3p, hsa-miR-26a-5p, hsa-miR-26b-3p, hsa-miR-26b-5p, hsa-miR-27a-3p, hsa-miR-27b-3p, hsa-miR-297, hsa-miR-299-3p, hsa-miR-29b-1-5p, hsa-miR-29b-3p, hsa-miR-29c-3p, hsa-miR-300, hsa-miR-301a-3p, hsa-miR-301b-3p, hsa-miR-302a-3p, hsa-miR-302b-3p, hsa-miR-302c-3p, hsa-miR-302c-5p, hsa-miR-302d-3p, hsa-miR-302e, hsa-miR-302f,
hsa-miR-3065-5p, hsa-miR-30a-3p, hsa-miR-30a-5p, hsa-miR-30b-3p, hsa-miR-30d-3p, hsa-miR-30e-3p, hsa-miR-30e-5p, hsa-miR-3116, hsa-miR-3123, hsa-miR-3124-3p, hsa-miR-3125, hsa-miR-3126-5p, hsa-miR-3140-3p, hsa-miR-3149, hsa-miR-3150b-3p, hsa-miR-3152-5p, hsa-miR-3154, hsa-miR-3165, hsa-miR-3166, hsa-miR-3177-5p, hsa-miR-3185, hsa-miR-3187-3p, hsa-miR-3189-5p, hsa-miR-3190-3p, hsa-miR-3190-5p,
hsa-miR-3192-5p, hsa-miR-3199, hsa-miR-32-3p, hsa-miR-32-5p, hsa-miR-320a-3p, hsa-miR-323a-3p, hsa-miR-323b-3p, hsa-miR-324-3p, hsa-miR-324-5p, hsa-miR-329-3p, hsa-miR-331-3p, hsa-miR-335-3p, hsa-miR-335-5p, hsa-miR-337-3p, hsa-miR-339-3p, hsa-miR-339-5p, hsa-miR-33a-5p, hsa-miR-33b-3p, hsa-miR-33b-5p, hsa-miR-340-5p, hsa-miR-34a-3p, hsa-miR-34a-5p, hsa-miR-34c-3p, hsa-miR-3605-5p, hsa-miR-3606-3p,
hsa-miR-361-5p, hsa-miR-3611, hsa-miR-3612, hsa-miR-3613-5p, hsa-miR-3616-3p, hsa-miR-362-3p, hsa-miR-362-5p, hsa-miR-363-3p, hsa-miR-3658, hsa-miR-365a-5p, hsa-miR-365b-5p, hsa-miR-3666, hsa-miR-3667-3p, hsa-miR-367-3p, hsa-miR-3675-3p, hsa-miR-3678-3p, hsa-miR-3679-5p, hsa-miR-3681-3p, hsa-miR-3683, hsa-miR-3689a-3p, hsa-miR-3689b-3p, hsa-miR-3689c, hsa-miR-3689d, hsa-miR-369-5p, hsa-miR-3690,
hsa-miR-3692-3p, hsa-miR-370-3p, hsa-miR-371b-3p, hsa-miR-372-3p, hsa-miR-373-3p, hsa-miR-375-3p, hsa-miR-376a-3p, hsa-miR-377-5p, hsa-miR-378a-5p, hsa-miR-381-3p, hsa-miR-382-3p, hsa-miR-3915, hsa-miR-3916, hsa-miR-3919, hsa-miR-3925-3p, hsa-miR-3925-5p, hsa-miR-3926, hsa-miR-3928-3p, hsa-miR-3934-5p, hsa-miR-3938, hsa-miR-3941, hsa-miR-3942-3p, hsa-miR-3942-5p, hsa-miR-3943, hsa-miR-3973,
hsa-miR-3978, hsa-miR-409-3p, hsa-miR-410-5p, hsa-miR-412-3p, hsa-miR-421, hsa-miR-424-5p, hsa-miR-425-3p, hsa-miR-4252, hsa-miR-4257, hsa-miR-4269, hsa-miR-4270, hsa-miR-4276, hsa-miR-4282, hsa-miR-4284, hsa-miR-4286, hsa-miR-4287, hsa-miR-4295, hsa-miR-4311, hsa-miR-4312, hsa-miR-4316, hsa-miR-4325, hsa-miR-4427, hsa-miR-4435, hsa-miR-4436b-3p, hsa-miR-4436b-5p,
hsa-miR-4438, hsa-miR-4441, hsa-miR-4446-5p, hsa-miR-4447, hsa-miR-4463, hsa-miR-4467, hsa-miR-4469, hsa-miR-4471, hsa-miR-4472, hsa-miR-4474-5p, hsa-miR-448, hsa-miR-4491, hsa-miR-4492, hsa-miR-4495, hsa-miR-4498, hsa-miR-4499, hsa-miR-449a, hsa-miR-449b-3p, hsa-miR-449b-5p, hsa-miR-4505, hsa-miR-4510, hsa-miR-4511, hsa-miR-4516, hsa-miR-4519, hsa-miR-451b,
hsa-miR-452-3p, hsa-miR-4524a-3p, hsa-miR-4524b-3p, hsa-miR-4525, hsa-miR-4529-5p, hsa-miR-454-3p, hsa-miR-455-3p, hsa-miR-455-5p, hsa-miR-4632-5p, hsa-miR-4635, hsa-miR-4638-3p, hsa-miR-4640-5p, hsa-miR-4643, hsa-miR-4645-5p, hsa-miR-4657, hsa-miR-4659a-5p, hsa-miR-4659b-5p, hsa-miR-466, hsa-miR-4665-5p, hsa-miR-4666b, hsa-miR-4667-3p, hsa-miR-4668-5p, hsa-miR-4672, hsa-miR-4673, hsa-miR-4684-5p,
hsa-miR-4685-3p, hsa-miR-4685-5p, hsa-miR-4689, hsa-miR-4691-3p, hsa-miR-4694-5p, hsa-miR-4695-5p, hsa-miR-4698, hsa-miR-4703-5p, hsa-miR-4707-3p, hsa-miR-4716-3p, hsa-miR-4719, hsa-miR-4720-3p, hsa-miR-4722-5p, hsa-miR-4723-5p, hsa-miR-4726-5p, hsa-miR-4728-5p, hsa-miR-4729, hsa-miR-4731-5p, hsa-miR-4733-5p, hsa-miR-4742-3p, hsa-miR-4747-5p, hsa-miR-4751, hsa-miR-4753-3p, hsa-miR-4755-3p, hsa-miR-4755-5p,
hsa-miR-4758-3p, hsa-miR-4761-5p, hsa-miR-4763-5p, hsa-miR-4764-5p, hsa-miR-4768-3p, hsa-miR-4768-5p, hsa-miR-4771, hsa-miR-4775, hsa-miR-4776-3p, hsa-miR-4777-3p, hsa-miR-4778-3p, hsa-miR-4779, hsa-miR-4781-3p, hsa-miR-4784, hsa-miR-4786-5p, hsa-miR-4789-3p, hsa-miR-4793-3p, hsa-miR-4798-5p, hsa-miR-4803, hsa-miR-4804-3p, hsa-miR-484, hsa-miR-485-3p, hsa-miR-485-5p, hsa-miR-486-5p, hsa-miR-487a-3p,
hsa-miR-488-3p, hsa-miR-494-3p, hsa-miR-495-5p, hsa-miR-496, hsa-miR-497-5p, hsa-miR-4999-3p, hsa-miR-499a-3p, hsa-miR-499b-3p, hsa-miR-5000-5p, hsa-miR-5001-5p, hsa-miR-5003-5p, hsa-miR-5006-3p, hsa-miR-500a-3p, hsa-miR-500a-5p, hsa-miR-500b-3p, hsa-miR-500b-5p, hsa-miR-501-5p, hsa-miR-5010-5p, hsa-miR-5011-5p, hsa-miR-508-5p, hsa-miR-5088-3p, hsa-miR-5089-5p, hsa-miR-509-3p, hsa-miR-510-3p, hsa-miR-511-3p,
hsa-miR-512-3p, hsa-miR-513a-3p, hsa-miR-513a-5p, hsa-miR-513c-3p, hsa-miR-515-3p, hsa-miR-515-5p, hsa-miR-517-5p, hsa-miR-5186, hsa-miR-518d-5p, hsa-miR-518e-5p, hsa-miR-518f-5p, hsa-miR-5193, hsa-miR-5195-3p, hsa-miR-5196-3p, hsa-miR-5196-5p, hsa-miR-519a-3p, hsa-miR-519a-5p, hsa-miR-519b-3p, hsa-miR-519b-5p, hsa-miR-519c-3p, hsa-miR-519c-5p, hsa-miR-519d-3p, hsa-miR-519e-3p, hsa-miR-519e-5p, hsa-miR-520a-3p,
hsa-miR-520b-3p, hsa-miR-520c-3p, hsa-miR-520c-5p, hsa-miR-520d-3p, hsa-miR-520d-5p, hsa-miR-520e-3p, hsa-miR-520f-3p, hsa-miR-520g-3p, hsa-miR-520g-5p, hsa-miR-520h, hsa-miR-522-5p, hsa-miR-523-5p, hsa-miR-524-5p, hsa-miR-526a-5p, hsa-miR-526b-3p, hsa-miR-526b-5p, hsa-miR-539-5p, hsa-miR-543, hsa-miR-544a, hsa-miR-548at-5p, hsa-miR-548c-3p, hsa-miR-548e-5p, hsa-miR-548l, hsa-miR-548n, hsa-miR-548s,
hsa-miR-548u, hsa-miR-5581-3p, hsa-miR-5582-5p, hsa-miR-5583-3p, hsa-miR-5585-3p, hsa-miR-5589-5p, hsa-miR-5590-5p, hsa-miR-561-3p, hsa-miR-562, hsa-miR-567, hsa-miR-5681a, hsa-miR-5693, hsa-miR-5696, hsa-miR-5698, hsa-miR-5699-5p, hsa-miR-5701, hsa-miR-578, hsa-miR-5787, hsa-miR-579-3p, hsa-miR-580-3p, hsa-miR-582-5p, hsa-miR-593-5p, hsa-miR-601, hsa-miR-603, hsa-miR-607,
hsa-miR-6077, hsa-miR-6079, hsa-miR-6083, hsa-miR-6086, hsa-miR-6127, hsa-miR-6129, hsa-miR-6130, hsa-miR-6133, hsa-miR-615-3p, hsa-miR-618, hsa-miR-619-5p, hsa-miR-625-5p, hsa-miR-638, hsa-miR-642a-3p, hsa-miR-642a-5p, hsa-miR-642b-3p, hsa-miR-6499-3p, hsa-miR-650, hsa-miR-6506-5p, hsa-miR-6507-3p, hsa-miR-6511a-5p, hsa-miR-6515-5p, hsa-miR-6516-3p, hsa-miR-6516-5p, hsa-miR-652-3p,
hsa-miR-653-5p, hsa-miR-654-3p, hsa-miR-660-3p, hsa-miR-661, hsa-miR-664b-3p, hsa-miR-665, hsa-miR-670-5p, hsa-miR-671-5p, hsa-miR-6715a-3p, hsa-miR-6715b-3p, hsa-miR-6715b-5p, hsa-miR-6728-3p, hsa-miR-6734-3p, hsa-miR-6734-5p, hsa-miR-6735-5p, hsa-miR-6741-3p, hsa-miR-6743-3p, hsa-miR-675-3p, hsa-miR-6750-5p, hsa-miR-6753-5p, hsa-miR-6754-3p, hsa-miR-6754-5p, hsa-miR-6760-5p, hsa-miR-6762-3p, hsa-miR-6764-5p,
hsa-miR-6765-3p, hsa-miR-6770-3p, hsa-miR-6771-3p, hsa-miR-6778-3p, hsa-miR-6779-5p, hsa-miR-6780a-5p, hsa-miR-6781-3p, hsa-miR-6785-5p, hsa-miR-6789-3p, hsa-miR-6793-3p, hsa-miR-6794-5p, hsa-miR-6797-5p, hsa-miR-6798-5p, hsa-miR-6799-5p, hsa-miR-6801-3p, hsa-miR-6807-5p, hsa-miR-6808-5p, hsa-miR-6809-3p, hsa-miR-6810-3p, hsa-miR-6817-3p, hsa-miR-6819-3p, hsa-miR-6822-5p, hsa-miR-6825-5p, hsa-miR-6828-5p, hsa-miR-6833-3p,
hsa-miR-6833-5p, hsa-miR-6834-5p, hsa-miR-6836-3p, hsa-miR-6837-3p, hsa-miR-6837-5p, hsa-miR-6838-5p, hsa-miR-6840-3p, hsa-miR-6843-3p, hsa-miR-6845-3p, hsa-miR-6847-5p, hsa-miR-6848-3p, hsa-miR-6849-3p, hsa-miR-6851-5p, hsa-miR-6853-3p, hsa-miR-6858-5p, hsa-miR-6859-5p, hsa-miR-6866-5p, hsa-miR-6867-3p, hsa-miR-6867-5p, hsa-miR-6868-3p, hsa-miR-6869-5p, hsa-miR-6870-3p, hsa-miR-6870-5p, hsa-miR-6871-3p, hsa-miR-6872-3p,
hsa-miR-6873-3p, hsa-miR-6873-5p, hsa-miR-6875-3p, hsa-miR-6875-5p, hsa-miR-6877-3p, hsa-miR-6878-5p, hsa-miR-6879-5p, hsa-miR-6880-5p, hsa-miR-6881-3p, hsa-miR-6883-5p, hsa-miR-6885-3p, hsa-miR-6893-5p, hsa-miR-6894-3p, hsa-miR-6895-5p, hsa-miR-7-1-3p, hsa-miR-7-2-3p, hsa-miR-7-5p, hsa-miR-7106-5p, hsa-miR-7107-5p, hsa-miR-7109-5p, hsa-miR-7110-3p, hsa-miR-7111-5p, hsa-miR-7113-3p, hsa-miR-7113-5p, hsa-miR-7151-3p,
hsa-miR-7154-5p, hsa-miR-7158-5p, hsa-miR-7161-5p, hsa-miR-744-5p, hsa-miR-7515, hsa-miR-762, hsa-miR-764, hsa-miR-765, hsa-miR-766-3p, hsa-miR-767-5p, hsa-miR-769-5p, hsa-miR-7703, hsa-miR-7843-5p, hsa-miR-7844-5p, hsa-miR-7845-5p, hsa-miR-7847-3p, hsa-miR-7978, hsa-miR-8052, hsa-miR-8055, hsa-miR-8059, hsa-miR-8060, hsa-miR-8063, hsa-miR-8064, hsa-miR-8071, hsa-miR-8076,
hsa-miR-8087, hsa-miR-8485, hsa-miR-874-3p, hsa-miR-877-3p, hsa-miR-877-5p, hsa-miR-9-3p, hsa-miR-9-5p, hsa-miR-922, hsa-miR-92a-3p, hsa-miR-92b-3p, hsa-miR-93-5p, hsa-miR-935, hsa-miR-939-5p, hsa-miR-940, hsa-miR-941, hsa-miR-942-5p, hsa-miR-95-5p, hsa-miR-9500, hsa-miR-96-5p, hsa-miR-98-3p, hsa-miR-98-5p
